microRNA set: positive regulation of NIK/NF-kappaB signaling (GO:1901224)
Species: Homo sapiens
Database: miEAA, GO Annotations mature

microRNAs (1):
hsa-miR-182-5p
